Organism: Homo sapiens
Source: Harmonizome dataset CCLE Cell Line Gene Mutation Profiles
Set type: cell line
Association: gene-cell line associations by mutation of gene in cell line
Measurement: gene mutation by hybrid capture sequencing

Genes (104):
MSH3 MCM3AP-AS1 RPS6KB1 ACACA NCAM1 TRPM6 STAT1 TMEM123 NFIA EPHA6 TPR CDK5 VEGFC PRKDC ACACB SORL1 FLI1 BTRC MAML3 CEP43 NPR1 DPYD EPHB4 FGFR3 PAX3
CDC73 MAML2 NEK3 NPRL2 SPTAN1 GUCY2C AURKC RARB HNF1A MASTL ILK RASGRF1 TP63 AFF4 PIK3C2G ECM1 CYP1A2 NOTCH4 TNFRSF8 LRP1 RFC4 TP53 FN1 MAP3K14 PMS1
SERPINA12 SSU72 NPM1 HSPA1B MYLK CCNA1 CLTCL1 ALPK1 AKAP12 RPTOR SIRT1 CDK11B HIF1A ROBO2 TGFB2 TEC NUP214 TLK1 STK31 CHIC2 DYRK1A TRPS1 HSP90B1 CACNB2 DGKB
ADGRG4 CNTN6 PDE4DIP CSPP1 CSF1R PKN3 LIMK2 CDK10 NR1H2 GRIA3 TTN ZNF217 MYCL PI4KB STKLD1 MAPK14 MAP2K1 LASP1 ITPR2 LRP1B AAK1 ETV1 KLK7 PGR MYLK3
ADAM28 FOXP1 ADAMTS18 CHRNA5

Gene set: HS739T
